PMC6547541-13059 2019 1713 MOESM2 ESM.xlsx-Betw DN-Unnamed 9
Homo sapiens, Enrichr library Rummagene signatures

Study: PMC6547541
Set type: gene sets mined from supplementary tables of open-access papers
Resource: https://rummagene.com/

Labelled down (441):
ATP2B4, BCL6, PRSS3P2, ESR1, HNRNPR, PRSS3, SMARCC1, MAN2B1, ZP1, FLII, SDF2, POLDIP3, HAMP, SLC16A9, ZNF667, F2RL1, BAZ1A, C4B_2, TRADD, PROSER1, DOT1L, CNBP, POLD4, SPOP, NCOA4,
PRSS2, TRIM32, PPM1G, AIMP2, S1PR3, SPPL3, PLA2G10, CAST, HMGA1, SYNPO, HEYL, SMARCA4, NFE2L2, GATA2, ATCAY, C4B, FRMD8P1, RUVBL2, PHYHD1, TMEM203, CAMK2B, MYT1L, HNRNPC, NFKBIL1, NFYC,
SFRP5, ALG2, POLR2A, NRM, TRIM25, TGIF1, RTF1, CTNNA2, GMCL2, YTHDF2, SREBF2, CHMP1A, OVOL1, PTRH2, MAN1B1, SFPQ, EXOSC5, UBAP2, LMNA, HEPACAM2, MGP, MED31, SMAD1, NOTCH3, HSF1,
ACTR1B, ATF3, RAB11B, ACTR1A, MED15, H1-2, TICAM1, PARP10, LDHA, INSM1, DIDO1, APBA2, EBPL, TRAF7, HIRA, IMP3, USP16, NFKB2, IFITM3, LAMA2, AGT, SLC9A1, IRF5, SEMA3E, TCIRG1,
TMEM45B, CCNH, SSU72, SEPHS2, PIP4P2, SNX6, CDC37, FRMD8, CHN1, UBA7, ARRB1, IARS1, SLC22A16, RAB6A, MPV17L2, RUNX1, INPPL1, IRF7, BAZ2A, MMP11, APP, ALDH1A2, MSX2, KLHDC8A, RNF144A,
SNCA, ANXA7, CC2D1A, CTNND1, CCT2, EDC3, TRIM31, HNRNPCL1, CTHRC1, ITGB6, PIM1, WDR1, COL9A2, TXNL1, ELK3, MED1, THOC5, BTF3, GRIN2A, RBM14-RBM4, ANKS6, SIX2, NR5A2, REL, NEK4,
DDX25, GGNBP2, DMAC2, SRPK1, DNAJC1, RHOG, ERBB2, ZNF704, RBM15B, RPS2, GMCL1, RNF25, HNRNPUL1, TCF3, SNRNP70, ZMIZ2, MNDA, MED12, SLC6A17, AKNA, CBX4, COA8, MYD88, PIH1D1, MORF4L2,
PRRX1, JUN, TTLL3, CDH13, OLFM1, YAP1, DPP6, TADA3, BAX, PTPN22, E2F1, LUC7L2, ATP6V1B2, CLCN6, DDX12P, SRSF9, SSB, ABCF1, HEXIM1, HIF1A, SHROOM3, NSD3, AP1S1, HNRNPCL4, RNF40,
TAF11, POLR2H, GTF2IRD1, POU6F2, NAA60, RALY, FZD2, ENC1, SMAD6, FDX1, SIGMAR1, SELENOT, TAPBP, HNRNPAB, SAV1, CTDSP1, MATR3, PRKAR1A, HCFC1, SKIC2, PIR, CXXC5, ABCG1, ZNF207, ESYT1,
PKHD1, NUP85, OTUD7B, CHPT1, ETS1, CDC34, ZNF593, PAWR, SCRT1, NR1H2, SAP18, THUMPD3, E2F3, TTYH3, PTPN9, GRB2, HSPA8, GSPT1, PIWIL2, SLC12A7, CDX2, TCIM, SYT13, NPNT, PNMA2,
GCSH, TP53INP2, GREM2, TAF6, MKNK2, PINK1, MUC1, SIRT7, FKBP8, VPS72, RALA, PSMD3, DACH2, MPZL1, XRCC6, TM9SF1, PRRC2A, MECR, MYBBP1A, CTNNBIP1, SDF4, FEV, C6, ARRB2, BUD23,
TANK, COL15A1, HSBP1, GLO1, KHSRP, WDR5, PYHIN1, WDR87, C1QTNF1, CRK, LEPR, ERG, POLD1, LSM14A, ATF5, MTA2, ESRRA, ANXA9, MAP3K5, NOSTRIN, BCAR1, NR1H4, PNRC1, KIAA0232, SRSF8,
FHL3, GHSR, ADRB1, ASAH1, PBX1, MMP2, SKP1, PIGS, HGS, E2F7, PRDM16, EPOP, CDK9, TUBB4A, SUPT4H1, WWC1, MAF1, ASCL2, NFKBIB, BTG2, SMO, SMARCD1, LBH, DVL3, TAGLN3,
RASD1, ZNF592, DNM2, RAB6C, SOD2, RBM14, MAGED2, IGF2, PLCB4, CHST1, PSMD2, CDC6, NME2, EIF4G1, MNT, RBM39, ZNF469, SLC4A2, EIF4E1B, NSG2, PRKRA, COMMD7, CA10, CAMK1, USP11,
DHRS7B, EGLN2, TRIM38, ZNF710, PRLR, NME2P1, KCNA3, DDX5, LMO4, IFITM1, BCKDK, MCM3, PGD, MICAL2, DNAJA2, NEUROD1, BCL3, NUP88, ZC3H12A, PRSS1, KCNS3, RAB6D, CCNE1, HNRNPCL2, APH1A,
PIEZO1, TNIP1, ERH, JUP, ATP6AP2, GTF2H4, CX3CL1, PPRC1, DDX11L8, PCSK1, ATP5F1B, CAMKK2, DLK1, C4A, RBPMS2, AKAP8, SMARCB1, IRAK1, ABCC8, TFE3, HMG20B, COX7A2L, AMBRA1, NAALADL2, NUCLEOLIN,
ESRP2, CAMK1D, FARSA, RAB27A, KARS1, EIF4H, SETD7, SZT2, TRPV4, SCRT2, TBL1X, RAB2A, YWHAQ, NME1-NME2, KCNH1, PSMB10, HAP1, BMP5, RELA, MRTFA, ARL8A, RPS23, SNRPN, SAFB, EIF4E2,
MECP2, MYO1C, TRIM9, SMG5, CIC, ETHE1, SNURF, KIAA1191, ERF, ZBTB7A, TGIF2, AIF1, ALKBH2, TBL1Y, DDX11, CAVIN1
